Disease: Marfan Syndrome, Type I
Species: Homo sapiens
Database: DisGeNET, curated associations
UMLS: C4721845
Class: Disease or Syndrome

Associated genes (9):
- FBN1 (fibrillin 1): score 0.53; CTD, ORPHANET; 7 papers
- TGFBR2 (transforming growth factor beta receptor 2): score 0.32; CTD; 1 papers
- CAT (catalase): score 0.30; CTD; 1 papers
- LAMC1 (laminin subunit gamma 1): score 0.30; CTD; 1 papers
- MMP2 (matrix metallopeptidase 2): score 0.30; CTD; 1 papers
- MMP9 (matrix metallopeptidase 9): score 0.30; CTD; 1 papers
- NOS2 (nitric oxide synthase 2): score 0.30; CTD; 1 papers
- SOD1 (superoxide dismutase 1): score 0.30; CTD; 1 papers
- SOD2 (superoxide dismutase 2): score 0.30; CTD; 1 papers
